# intermandibularis

Organism: Danio rerio
Source: Alliance of Genome Resources curated wild-type expression
Aspect: zebrafish anatomy

Is a mandibular muscle that develops into the ventral intermandibularis anterior and posterior muscles.

Genes expressed here (8):
- limk2 (LIM domain kinase 2): (Hatching:Long-pec, RNA in situ) PMID:17300993
- myod1 (myogenic differentiation 1): (Pharyngula:Prim-25, RNA in situ) PMID:17007832; (Pharyngula:Prim-25, RNA in situ) PMID:21347725; 2 more
- myog (myogenin): (Pharyngula:Prim-25, RNA in situ) PMID:17007832
- pdlim3b (PDZ and LIM domain 3b): (Hatching:Long-pec, RNA in situ) PMID:17045553; (Pharyngula:Prim-15, RNA in situ) PMID:17045553
- pdlim5a (PDZ and LIM domain 5a): (Hatching:Long-pec, RNA in situ) PMID:17937393
- pdlim7 (PDZ and LIM domain 7): (Hatching:Long-pec, RNA in situ) PMID:17937393
- scxa (scleraxis bHLH transcription factor a): (Larval:Protruding-mouth, RNA in situ) PMID:31100023; (Larval:Days 21-29, RNA in situ) PMID:31100023
- thbs4b (thrombospondin 4b): (Larval:Protruding-mouth, immunohistochemistry) PMID:24941943

Identifier: ZFA:0000369
Parent terms: is a mandibular muscle
